Gene list: granulocytopenia
Species: Homo sapiens
Database: Harmonizome dataset HPO Gene-Disease Associations
Link: http://compbio.charite.de/hpoweb/showterm?id=HP:0001913
Set type: phenotype
Association: gene-phenotype associations by mapping disease genes to disease phenotypes
Measurement: association by data aggregation

Genes (19):
STAT3, CD247, TAFAZZIN, RAG1, CASP10, FAS, DCLRE1C, ELANE, IKBKG, RAG2, AK2, ADAM17, DOCK8, CAPN3, RBM8A, ADA, FASLG, PDGFRA, UNC13D
